Relations of Homo sapiens KCTD7 in MSigDB transcription factor motif sets, through Pathway Commons

KCTD7 has its expression controlled by MEIS1.